Gene set: CHROMOSOME STABILITY AND DNA REPAIR MECHANISMS
Species: Homo sapiens
Database: Enrichr library CM4AI U2OS Protein Localization Assemblies
Set type: subunits of a protein complex or assembly
Resource: https://cm4ai.org/

Genes (26):
- NUFIP2 (nuclear FMR1 interacting protein 2)
- RAD50 (RAD50 double strand break repair protein)
- TINF2 (TERF1 interacting nuclear factor 2)
- NCOA2 (nuclear receptor coactivator 2)
- CNOT7 (CCR4-NOT transcription complex subunit 7)
- PPWD1 (peptidylprolyl isomerase domain and WD repeat containing 1)
- NFATC1 (nuclear factor of activated T cells 1)
- TERF2IP (TERF2 interacting protein)
- RAD51B (RAD51 paralog B)
- SBF1 (SET binding factor 1)
- DCLRE1B (DNA cross-link repair 1B)
- LRRC41 (leucine rich repeat containing 41)
- ERCC4 (ERCC excision repair 4, endonuclease catalytic subunit)
- SH3BP5 (SH3 domain binding protein 5)
- PML (PML nuclear body scaffold)
- DHX35 (DEAH-box helicase 35)
- NEUROG1 (neurogenin 1)
- SH3BGRL3 (SH3 domain binding glutamate rich protein like 3)
- DPYSL5 (dihydropyrimidinase like 5)
- RNF2 (ring finger protein 2)
- HES6 (hes family bHLH transcription factor 6)
- TERF2 (telomeric repeat binding factor 2)
- GTF2B (general transcription factor IIB)
- NHLH2 (nescient helix-loop-helix 2)
- ACD (ACD shelterin complex subunit and telomerase recruitment factor)
- TSC22D1 (TSC22 domain family member 1)
